Progressive spastic paraplegia
Homo sapiens, Human Phenotype Ontology gene annotations

Identifier: HP:0007020
Parent terms: is a Spastic paraplegia

Genes with this phenotype in their diseases (33):
- AP4B1 (adaptor related protein complex 4 subunit beta 1): Severe intellectual disability and progressive spastic paraplegia (ORPHA:280763, very frequent)
- AP4E1 (adaptor related protein complex 4 subunit epsilon 1): Severe intellectual disability and progressive spastic paraplegia (ORPHA:280763, very frequent)
- AP4M1 (adaptor related protein complex 4 subunit mu 1): Severe intellectual disability and progressive spastic paraplegia (ORPHA:280763, very frequent)
- AP4S1 (adaptor related protein complex 4 subunit sigma 1): Severe intellectual disability and progressive spastic paraplegia (ORPHA:280763, very frequent)
- AP5Z1 (adaptor related protein complex 5 subunit zeta 1): Autosomal recessive spastic paraplegia type 48 (ORPHA:306511, very frequent)
- ARSI (arylsulfatase family member I): Autosomal recessive spastic paraplegia type 66 (ORPHA:401815, frequent)
- ATP13A2 (ATPase cation transporting 13A2): Autosomal recessive spastic paraplegia type 78 (ORPHA:513436, very frequent)
- CCT5 (chaperonin containing TCP1 subunit 5): Mutilating hereditary sensory neuropathy with spastic paraplegia (ORPHA:139578, frequent)
- CPT1C (carnitine palmitoyltransferase 1C): Autosomal dominant spastic paraplegia type 73 (ORPHA:444099, very frequent)
- FA2H (fatty acid 2-hydroxylase): Fatty acid hydroxylase-associated neurodegeneration (ORPHA:329308, very frequent)
- FARS2 (phenylalanyl-tRNA synthetase 2, mitochondrial): Autosomal recessive spastic paraplegia type 77 (ORPHA:466722, obligate)
- FLRT1 (fibronectin leucine rich transmembrane protein 1): Spastic paraplegia-optic atrophy-neuropathy syndrome (ORPHA:320406, frequent)
- HACE1 (HECT domain and ankyrin repeat containing E3 ubiquitin protein ligase 1): Spastic paraplegia-severe developmental delay-epilepsy syndrome (ORPHA:464282, very frequent)
- IBA57 (iron-sulfur cluster assembly factor IBA57): Autosomal recessive spastic paraplegia type 74 (ORPHA:468661, very frequent)
- KDM5C (lysine demethylase 5C): intellectual developmental disorder, X-linked, syndromic, Claes-Jensen type (OMIM:300534)
- KIDINS220 (kinase D interacting substrate 220): Spastic paraplegia-intellectual disability-nystagmus-obesity syndrome (ORPHA:521390, frequent)
- KIF1A (kinesin family member 1A): Autosomal spastic paraplegia type 30 (ORPHA:101010, very frequent)
- KLC2 (kinesin light chain 2): Spastic paraplegia-optic atrophy-neuropathy syndrome (ORPHA:320406, frequent)
- KPNA3 (karyopherin subunit alpha 3): Autosomal dominant spastic paraplegia type 37 (ORPHA:171612, very frequent)
- KY (kyphoscoliosis peptidase): Kyphoscoliosis-lateral tongue atrophy-hereditary spastic paraplegia syndrome (ORPHA:496689, frequent)
- MARS1 (methionyl-tRNA synthetase 1): Autosomal recessive spastic paraplegia type 70 (ORPHA:401835, frequent)
- MT-ATP6 (mitochondrially encoded ATP synthase 6): MT-ATP6-related mitochondrial spastic paraplegia (ORPHA:320360, very frequent)
- NFU1 (NFU1 iron-sulfur cluster scaffold): hereditary spastic paraplegia 93 (OMIM:620938, 1/1)
- PGAP1 (post-GPI attachment to proteins inositol deacylase 1): Autosomal recessive spastic paraplegia type 67 (ORPHA:401820, frequent)
- PLP1 (proteolipid protein 1): Null syndrome (ORPHA:280234, frequent)
- PNPLA6 (patatin like domain 6, lysophospholipase): hereditary spastic paraplegia 39 (OMIM:612020)
- RAB3GAP2 (RAB3 GTPase activating non-catalytic protein subunit 2): Autosomal recessive spastic paraplegia type 69 (ORPHA:401830, frequent)
- RTN2 (reticulon 2): Autosomal dominant spastic paraplegia type 12 (ORPHA:100993, very frequent)
- SELENOI (selenoprotein I): Autosomal recessive complex spastic paraplegia due to Kennedy pathway dysfunction (ORPHA:506353, obligate)
- SLC33A1 (solute carrier family 33 member 1): Autosomal dominant spastic paraplegia type 42 (ORPHA:171863, very frequent)
- UBAP1 (ubiquitin associated protein 1): Autosomal dominant spastic paraplegia type 12 (ORPHA:100993, very frequent)
- WASHC5 (WASH complex subunit 5): Autosomal dominant spastic paraplegia type 8 (ORPHA:100989, very frequent)
- ZFR (zinc finger RNA binding protein): Autosomal recessive spastic paraplegia type 71 (ORPHA:401840, frequent)
